GO term: asparagine-tRNA ligase activity
Species: Sus scrofa
Database: Gene Ontology annotations
Description: Catalysis of the reaction: L-asparagine + ATP + tRNA(Asn) = AMP + Asn-tRNA(Asn) + diphosphate + 2 H+.
Identifier: GO:0004816
Synonyms: asparaginyl-tRNA synthetase activity
Parent terms: is a aminoacyl-tRNA ligase activity
Aspect: molecular function
Evidence codes: IBA biological aspect of ancestor; IEA electronic annotation

Genes annotated directly (2):
- NARS2 (asparaginyl-tRNA synthetase 2, mitochondrial): enables, IEA; IBA
- NARS1 (asparaginyl-tRNA synthetase 1): enables, IEA; IBA
